Organism: Macaca mulatta
Source: Gene Ontology annotations
Aspect: molecular function
Evidence codes: IBA biological aspect of ancestor; IEA electronic annotation; ISS sequence or structural similarity

Genes annotated directly (3):
- EPM2A (EPM2A glucan phosphatase, laforin): enables, IEA
- GYS1 (glycogen synthase 1): enables, IBA; IEA; ISS
- GYS2 (glycogen synthase 2): enables, IEA; IBA

GO term: alpha-1,4-glucan glucosyltransferase (UDP-glucose donor) activity
Catalysis of the reaction: [(1->4)-alpha-D-glucosyl](n) + UDP-alpha-D-glucose = [(1->4)-alpha-D-glucosyl](n+1) + H+ + UDP.
Identifier: GO:0004373
Synonyms: glycogen (starch) synthetase activity; glyucogen (starch) synthase activity
Parent terms: is a alpha-1,4-glucan glucosyltransferase (NDP-glucose donor) activity; is a UDP-glucosyltransferase activity
